STMN4 (Homo sapiens): relations recorded in curated interaction databases

STMN4 interacts with ABHD16A (IntAct/BioGRID) [PMID 32296183]; ABI2 (HPRD) [PMID 16169070]; AGTRAP (IntAct/BioGRID) [PMID 32296183]; ANKRD13A (BioGRID) [PMID 33961781]; CHMP5 (IntAct/BioGRID) [PMID 28514442, 33961781]; CMTM3 (IntAct/BioGRID) [PMID 32296183]; DIABLO (IntAct/BioGRID) [PMID 32296183]; GCA (IntAct/BioGRID) [PMID 28514442]; IMMT (IntAct/BioGRID/HPRD) [PMID 16169070]; MALL (IntAct/BioGRID) [PMID 32296183]; MAPT (IntAct) [PMID 35063084]; MARCHF5 (IntAct/BioGRID) [PMID 32296183]; MTNR1B (IntAct/BioGRID) [PMID 26514267]; NUFIP2 (IntAct/BioGRID) [PMID 21653829]; PHIP (IntAct/BioGRID) [PMID 16169070]; PTPRD (IntAct/BioGRID) [PMID 28514442]; SEC22A (IntAct/BioGRID) [PMID 32296183]; SELENOK (IntAct/BioGRID) [PMID 32296183]; SNAPC5 (IntAct/BioGRID) [PMID 32296183]; STX8 (IntAct/BioGRID) [PMID 32296183]; TRAF3IP3 (IntAct/BioGRID) [PMID 32296183]; TRAPPC1 (IntAct/BioGRID) [PMID 28514442, 33961781]; TRAPPC10 (IntAct/BioGRID) [PMID 28514442, 33961781]; TRAPPC14 (IntAct/BioGRID) [PMID 28514442, 33961781]; TRAPPC2 (IntAct/BioGRID) [PMID 28514442, 33961781].
STMN4 interacts with TRAPPC2B (IntAct/BioGRID) [PMID 28514442, 33961781]; TRAPPC2L (BioGRID) [PMID 33961781]; TRAPPC3 (IntAct/BioGRID) [PMID 28514442, 33961781]; TRAPPC4 (IntAct/BioGRID) [PMID 28514442, 33961781]; TRAPPC5 (IntAct/BioGRID) [PMID 28514442, 33961781]; TRAPPC6B (IntAct/BioGRID) [PMID 28514442, 33961781]; TRAPPC9 (IntAct/BioGRID) [PMID 28514442, 33961781]; TRPC5 (BioGRID) [PMID 12858178]; VSTM1 (IntAct/BioGRID) [PMID 32296183]; VTA1 (IntAct/BioGRID) [PMID 28514442, 33961781].